Abnormality of the proximal phalanges of the hand (HP:0009834)
Homo sapiens, Enrichr library Human Phenotype Ontology

Set type: genes associated with a phenotype
Resource: http://www.human-phenotype-ontology.org/

Genes (9):
- IHH (Indian hedgehog signaling molecule)
- COL2A1 (collagen type II alpha 1 chain)
- FLNB (filamin B)
- BMPR1B (bone morphogenetic protein receptor type 1B)
- TRPS1 (transcriptional repressor GATA binding 1)
- RAB23 (RAB23, member RAS oncogene family)
- GDF5 (growth differentiation factor 5)
- KIF22 (kinesin family member 22)
- NOG (noggin)
